Organism: Homo sapiens
Source: miEAA, miRTarBase mature

microRNAs (4):
- hsa-let-7b-5p
- hsa-miR-615-3p
- hsa-miR-624-5p
- hsa-miR-193b-3p

microRNA set: YIPF3
